alpha-2A adrenergic receptor binding
Mus musculus, Gene Ontology annotations

Binding to an alpha-2A adrenergic receptor.

Identifier: GO:0031694
Parent terms: is a adrenergic receptor binding
Aspect: molecular function
Evidence codes: IBA biological aspect of ancestor; IEA electronic annotation; ISO sequence orthology

Genes annotated directly (4):
- Adrb1 (adrenergic receptor, beta 1): enables, IEA; ISO
- Aplp1 (amyloid beta precursor like protein 1): enables, IBA; IEA; ISO
- Uchl1 (ubiquitin carboxy-terminal hydrolase L1): enables, ISO
- Adra2c (adrenergic receptor, alpha 2c): enables, IEA; ISO
